C9orf78 (Homo sapiens): relations recorded in curated interaction databases

C9orf78 interacts with AAMP (BioGRID) [PMID 35241646]; AAR2 (BioGRID) [PMID 28515276, 35241646, 35271311]; AARS2 (BioGRID) [PMID 35241646]; ABCB10 (BioGRID) [PMID 35241646]; ABCB7 (BioGRID) [PMID 35241646]; ABCD3 (BioGRID) [PMID 35241646]; ABI1 (BioGRID) [PMID 35241646]; ACAA2 (BioGRID) [PMID 35241646]; ACAD9 (BioGRID) [PMID 35241646]; ACADM (BioGRID) [PMID 35241646]; ACADSB (BioGRID) [PMID 35241646]; ACADVL (BioGRID) [PMID 35241646]; ACLY (BioGRID) [PMID 35241646]; ACOT9 (BioGRID) [PMID 35241646]; ACSL1 (BioGRID) [PMID 35241646]; ACSL3 (BioGRID) [PMID 35241646]; ADAR (BioGRID) [PMID 35241646]; ADD1 (BioGRID) [PMID 35241646]; AFDN (BioGRID) [PMID 35241646]; AFG2A (BioGRID) [PMID 35241646]; AFG3L2 (BioGRID) [PMID 35241646]; AGK (BioGRID) [PMID 35241646]; AHSA1 (BioGRID) [PMID 35241646]; ALDH16A1 (BioGRID) [PMID 35241646]; ALDH18A1 (BioGRID) [PMID 35241646].
C9orf78 interacts with ALDH2 (BioGRID) [PMID 35241646]; ALDH3A2 (BioGRID) [PMID 35241646]; ALG5 (BioGRID) [PMID 35241646]; AMFR (BioGRID) [PMID 35241646]; ANAPC1 (BioGRID) [PMID 35241646]; ANAPC2 (BioGRID) [PMID 35241646]; ANAPC5 (BioGRID) [PMID 35241646]; ANAPC7 (BioGRID) [PMID 35241646]; ANKRD28 (BioGRID) [PMID 35241646]; AP1B1 (BioGRID) [PMID 35241646]; AP1G1 (BioGRID) [PMID 35241646]; AP1M1 (BioGRID) [PMID 35241646]; AP2A1 (BioGRID) [PMID 35241646]; AP2A2 (BioGRID) [PMID 35241646]; AP2B1 (BioGRID) [PMID 35241646]; AP2M1 (BioGRID) [PMID 35241646]; AP3B1 (BioGRID) [PMID 35241646]; AP5Z1 (BioGRID) [PMID 35241646]; APMAP (BioGRID) [PMID 35241646]; APP (BioGRID) [PMID 21832049]; AQR (BioGRID) [PMID 35241646]; ARF4 (BioGRID) [PMID 35844135]; ARHGEF19 (IntAct/BioGRID) [PMID 32203420]; ARID3B (BioGRID) [PMID 35241646]; ASCC2 (BioGRID) [PMID 35241646].
C9orf78 interacts with ASH2L (BioGRID) [PMID 35241646]; ASNS (BioGRID) [PMID 35241646]; ASPH (BioGRID) [PMID 35241646]; ATG4B (BioGRID) [PMID 35241646]; ATP5F1A (BioGRID) [PMID 35241646]; ATP5F1C (BioGRID) [PMID 35241646]; ATP6V0D1 (BioGRID) [PMID 35241646]; ATP6V1A (BioGRID) [PMID 35241646]; ATP6V1H (BioGRID) [PMID 35241646]; ATXN10 (BioGRID) [PMID 35241646]; BAG5 (BioGRID) [PMID 35831314]; BAG6 (BioGRID) [PMID 35241646]; BAIAP2L1 (BioGRID) [PMID 35241646]; BAX (BioGRID) [PMID 35241646]; BAZ1A (BioGRID) [PMID 35241646]; BCAP31 (BioGRID) [PMID 35241646]; BCAR1 (BioGRID) [PMID 33001583]; BCS1L (BioGRID) [PMID 35241646]; BTBD1 (IntAct/BioGRID) [PMID 26186194, 28514442, 33961781]; BTBD2 (BioGRID) [PMID 26186194]; BZW1 (BioGRID) [PMID 35241646]; BZW2 (BioGRID) [PMID 35241646]; C1QBP (BioGRID) [PMID 35241646]; CAPN2 (BioGRID) [PMID 35241646]; CASK (BioGRID) [PMID 35241646].
C9orf78 interacts with CBX3 (BioGRID) [PMID 34079125]; CCNB1 (BioGRID) [PMID 35241646]; CCP110 (IntAct) [PMID 35709258]; CD2BP2 (BioGRID) [PMID 35241646, 35271311]; CDC16 (BioGRID) [PMID 35241646]; CDC27 (BioGRID) [PMID 35241646]; CDC45 (BioGRID) [PMID 35241646]; CDC5L (BioGRID) [PMID 29395067]; CDCA7L (BioGRID) [PMID 35241646]; CDK5RAP3 (BioGRID) [PMID 35241646]; CEP120 (IntAct/BioGRID) [PMID 26186194, 28514442, 33961781, 35241646]; CEP170 (BioGRID) [PMID 35241646]; CIAO1 (BioGRID) [PMID 35241646]; CKAP2 (BioGRID) [PMID 35241646]; CKAP5 (BioGRID) [PMID 35241646]; CLCC1 (BioGRID) [PMID 35241646]; CLTC (BioGRID) [PMID 35241646]; CLUH (BioGRID) [PMID 35241646]; CNN3 (BioGRID) [PMID 35241646]; CNOT1 (BioGRID) [PMID 35241646]; CNOT10 (BioGRID) [PMID 35241646]; CNOT11 (BioGRID) [PMID 35241646]; CNOT3 (BioGRID) [PMID 35241646]; CNOT7 (BioGRID) [PMID 35241646]; COG2 (BioGRID) [PMID 35241646].
C9orf78 interacts with COG5 (BioGRID) [PMID 35241646]; COG6 (BioGRID) [PMID 35241646]; COG7 (BioGRID) [PMID 35241646]; COG8 (BioGRID) [PMID 35241646]; COPA (BioGRID) [PMID 35241646]; COPB1 (BioGRID) [PMID 35241646]; COPG1 (BioGRID) [PMID 35241646]; COPG2 (BioGRID) [PMID 35241646]; COPS2 (BioGRID) [PMID 35241646]; COPS5 (BioGRID) [PMID 35241646]; COPS6 (BioGRID) [PMID 35241646]; COQ8A (BioGRID) [PMID 35241646]; CPD (BioGRID) [PMID 35241646]; CPVL (BioGRID) [PMID 35241646]; CSE1L (BioGRID) [PMID 35241646]; CSTF3 (BioGRID) [PMID 35241646]; CTPS1 (BioGRID) [PMID 35241646]; CTR9 (BioGRID) [PMID 35241646]; CUL1 (BioGRID) [PMID 35241646]; CUL2 (BioGRID) [PMID 35241646]; CUL4A (BioGRID) [PMID 35241646]; CUL4B (BioGRID) [PMID 35241646]; CWC22 (BioGRID) [PMID 35241646]; CWC27 (BioGRID) [PMID 35241646]; CYC1 (BioGRID) [PMID 35241646].
C9orf78 interacts with CYFIP1 (BioGRID) [PMID 35241646]; CYP51A1 (BioGRID) [PMID 35241646]; DAP3 (BioGRID) [PMID 35241646]; DDA1 (BioGRID) [PMID 37689310]; DDB1 (BioGRID) [PMID 35241646]; DDX23 (BioGRID) [PMID 34079125, 35241646, 35271311]; DDX24 (BioGRID) [PMID 35241646]; DDX51 (BioGRID) [PMID 35241646]; DDX52 (BioGRID) [PMID 35241646]; DDX56 (BioGRID) [PMID 35241646]; DHCR24 (BioGRID) [PMID 35241646]; DHX35 (BioGRID) [PMID 35241646]; DHX8 (BioGRID) [PMID 34079125, 35241646]; DIAPH1 (BioGRID) [PMID 35241646]; DLAT (BioGRID) [PMID 35241646]; DLST (BioGRID) [PMID 35241646]; DMAP1 (BioGRID) [PMID 35241646]; DNAJA1 (BioGRID) [PMID 35241646]; DNAJA3 (BioGRID) [PMID 35241646]; DNAJB12 (BioGRID) [PMID 35241646]; DNM2 (BioGRID) [PMID 35241646]; DPYSL2 (BioGRID) [PMID 35241646]; DYNC1H1 (BioGRID) [PMID 35241646]; DYNC1I2 (BioGRID) [PMID 35241646]; DYNC1LI1 (BioGRID) [PMID 35241646].
C9orf78 interacts with DYNC1LI2 (BioGRID) [PMID 35241646]; EAPP (BioGRID) [PMID 35271311]; ECD (BioGRID) [PMID 35241646, 35271311]; ECPAS (BioGRID) [PMID 35241646]; EDC4 (BioGRID) [PMID 35241646]; EFTUD2 (BioGRID) [PMID 26472760, 35241646, 35271311]; EHMT1 (BioGRID) [PMID 35241646]; EIF2B3 (BioGRID) [PMID 35241646]; EIF2B4 (BioGRID) [PMID 35241646]; EIF2B5 (BioGRID) [PMID 35241646]; EIF4G1 (BioGRID) [PMID 35241646]; EIF4G2 (BioGRID) [PMID 35241646]; EIPR1 (BioGRID) [PMID 35241646]; ELMO2 (BioGRID) [PMID 35241646]; ELOA (BioGRID) [PMID 35241646]; ELP1 (BioGRID) [PMID 35241646]; ELP2 (BioGRID) [PMID 35241646]; ELP3 (BioGRID) [PMID 35241646]; ENAH (BioGRID) [PMID 35241646]; EPB41L2 (BioGRID) [PMID 35241646]; EPS15 (BioGRID) [PMID 35241646]; ERCC3 (BioGRID) [PMID 35241646]; ESYT1 (BioGRID) [PMID 35241646]; ESYT2 (BioGRID) [PMID 35241646]; EWSR1 (BioGRID) [PMID 24999758].
C9orf78 interacts with EXOC1 (BioGRID) [PMID 35241646]; EXOC2 (BioGRID) [PMID 35241646]; EXOC3 (BioGRID) [PMID 35241646]; EXOC4 (BioGRID) [PMID 35241646]; EXOC5 (BioGRID) [PMID 35241646]; EXOC7 (BioGRID) [PMID 35241646]; EXOC8 (BioGRID) [PMID 35241646]; EXOSC10 (BioGRID) [PMID 35241646]; EXOSC9 (BioGRID) [PMID 35241646]; FAM50A (BioGRID) [PMID 35271311]; FAM50B (BioGRID) [PMID 35271311]; FAM91A1 (BioGRID) [PMID 35241646]; FANCI (BioGRID) [PMID 35241646]; FASTKD5 (BioGRID) [PMID 35241646]; FBXW11 (BioGRID) [PMID 35241646]; FCHSD2 (IntAct/BioGRID) [PMID 18654987]; FDFT1 (BioGRID) [PMID 35241646]; FECH (BioGRID) [PMID 35241646]; FKBP10 (BioGRID) [PMID 35831314]; FKBP9 (BioGRID) [PMID 22863883]; FLII (BioGRID) [PMID 35241646]; FLOT1 (BioGRID) [PMID 35241646]; FXR1 (BioGRID) [PMID 35241646]; GATAD2A (BioGRID) [PMID 35241646]; GATAD2B (BioGRID) [PMID 35241646].
C9orf78 interacts with GBA1 (BioGRID) [PMID 35241646]; GET4 (BioGRID) [PMID 35241646]; GFM1 (BioGRID) [PMID 35241646]; GLG1 (BioGRID) [PMID 35241646]; GLMN (BioGRID) [PMID 35241646]; GLS (BioGRID) [PMID 35241646]; GNPAT (BioGRID) [PMID 35241646]; GOLIM4 (BioGRID) [PMID 35241646]; GPD2 (BioGRID) [PMID 35241646]; GPKOW (BioGRID) [PMID 35241646]; GPS1 (BioGRID) [PMID 35241646]; GTF2H4 (BioGRID) [PMID 35241646]; GTF2I (BioGRID) [PMID 35241646]; GTF3C2 (BioGRID) [PMID 35241646]; GTF3C4 (BioGRID) [PMID 35241646]; GTF3C5 (BioGRID) [PMID 35241646]; H2AJ (BioGRID) [PMID 33961781]; H2AZ2 (BioGRID) [PMID 22863883]; H2BC10 (IntAct/BioGRID) [PMID 25281560]; H2BC4 (IntAct/BioGRID) [PMID 25281560]; H2BC6 (IntAct/BioGRID) [PMID 25281560]; H2BC7 (IntAct/BioGRID) [PMID 25281560]; H2BC8 (IntAct/BioGRID) [PMID 25281560]; H3-3A (BioGRID) [PMID 36089195]; H3-3B (BioGRID) [PMID 36089195].
C9orf78 interacts with H3C1 (IntAct/BioGRID) [PMID 29568061, 36089195]; H3C10 (IntAct/BioGRID) [PMID 29568061, 36089195]; H3C11 (IntAct/BioGRID) [PMID 29568061, 36089195]; H3C12 (IntAct/BioGRID) [PMID 29568061, 36089195]; H3C2 (IntAct/BioGRID) [PMID 29568061, 36089195]; H3C3 (IntAct/BioGRID) [PMID 29568061, 36089195]; H3C4 (IntAct/BioGRID) [PMID 29568061, 36089195]; H3C6 (IntAct/BioGRID) [PMID 29568061, 36089195]; H3C7 (IntAct/BioGRID) [PMID 29568061, 36089195]; H3C8 (IntAct/BioGRID) [PMID 29568061, 36089195]; HADHA (BioGRID) [PMID 35241646]; HADHB (BioGRID) [PMID 35241646]; HARS1 (BioGRID) [PMID 26344197]; HAT1 (BioGRID) [PMID 35241646]; HAUS4 (BioGRID) [PMID 35241646]; HAUS6 (BioGRID) [PMID 35241646]; HAUS8 (BioGRID) [PMID 35241646]; HAX1 (BioGRID) [PMID 35241646]; HBS1L (BioGRID) [PMID 35241646]; HCFC1 (BioGRID) [PMID 35241646]; HDAC1 (BioGRID) [PMID 35241646]; HDAC2 (BioGRID) [PMID 35241646]; HEATR3 (BioGRID) [PMID 35241646]; HERC4 (BioGRID) [PMID 22863883]; HEXA (BioGRID) [PMID 22863883].
C9orf78 interacts with HK1 (BioGRID) [PMID 35241646]; HLTF (BioGRID) [PMID 35241646]; HMGCS1 (BioGRID) [PMID 35241646]; HNRNPH1 (BioGRID) [PMID 26344197]; HOOK1 (BioGRID) [PMID 35241646]; HS2ST1 (BioGRID) [PMID 35241646]; HSD17B10 (BioGRID) [PMID 35241646]; HSP90AB1 (BioGRID) [PMID 35241646]; HSPA5 (BioGRID) [PMID 35241646]; HSPA9 (BioGRID) [PMID 35241646]; HSPD1 (BioGRID) [PMID 35241646]; HSPH1 (BioGRID) [PMID 35241646]; IDH3A (BioGRID) [PMID 35241646]; IDH3B (BioGRID) [PMID 35241646]; IFI27L1 (BioGRID) [PMID 33961781]; IFT74 (BioGRID) [PMID 35241646]; IFT81 (BioGRID) [PMID 35241646]; IK (BioGRID) [PMID 35241646]; IMMT (BioGRID) [PMID 35241646]; INTS10 (BioGRID) [PMID 35241646]; INTS12 (BioGRID) [PMID 35241646]; INTS13 (BioGRID) [PMID 35241646]; INTS14 (BioGRID) [PMID 35241646]; INTS4 (BioGRID) [PMID 35241646]; INTS6 (BioGRID) [PMID 35241646].
C9orf78 interacts with IPO11 (BioGRID) [PMID 35241646]; IPO4 (BioGRID) [PMID 35241646]; IPO5 (BioGRID) [PMID 35241646]; IPO7 (BioGRID) [PMID 35241646]; IPO9 (BioGRID) [PMID 35241646]; IQGAP1 (BioGRID) [PMID 35241646]; IQGAP2 (BioGRID) [PMID 35241646]; IRF2BP2 (BioGRID) [PMID 35241646]; IRS4 (BioGRID) [PMID 35241646]; JPH3 (BioGRID) [PMID 33961781]; KBTBD6 (BioGRID) [PMID 35241646]; KDM1A (BioGRID) [PMID 35241646]; KIF11 (BioGRID) [PMID 35241646]; KPNA1 (BioGRID) [PMID 35241646]; KPNB1 (BioGRID) [PMID 35241646]; L2HGDH (BioGRID) [PMID 35241646]; LAS1L (BioGRID) [PMID 35241646]; LENG8 (BioGRID) [PMID 35241646]; LEO1 (BioGRID) [PMID 35241646]; LETM1 (BioGRID) [PMID 35241646]; LIMA1 (BioGRID) [PMID 35241646]; LIMD1 (BioGRID) [PMID 22863883]; LMNA (IntAct/BioGRID) [PMID 22412018, 29568061, 34079125]; LONP1 (BioGRID) [PMID 35241646]; LRPPRC (BioGRID) [PMID 35241646].
C9orf78 interacts with LRRC1 (BioGRID) [PMID 35241646]; LRRC40 (BioGRID) [PMID 35241646]; LRRC41 (BioGRID) [PMID 35241646]; LRRC59 (BioGRID) [PMID 35241646]; LSS (BioGRID) [PMID 35241646]; LTN1 (BioGRID) [PMID 35241646]; MAGED2 (BioGRID) [PMID 35241646]; MAP1S (BioGRID) [PMID 35241646]; MAP4 (BioGRID) [PMID 35241646]; MAPK11 (IntAct/BioGRID) [PMID 21900206]; MAPT (IntAct/BioGRID) [PMID 26269332]; MATR3 (BioGRID) [PMID 35241646]; MBD2 (BioGRID) [PMID 35241646]; MCCC1 (BioGRID) [PMID 35241646]; MCCC2 (BioGRID) [PMID 35241646]; MCM4 (BioGRID) [PMID 35241646]; MCM6 (BioGRID) [PMID 35241646]; MCM7 (BioGRID) [PMID 35241646]; ME2 (BioGRID) [PMID 35241646]; MEAF6 (BioGRID) [PMID 35241646]; MED14 (BioGRID) [PMID 35241646]; MED17 (BioGRID) [PMID 35241646]; MED23 (BioGRID) [PMID 35241646]; MED24 (BioGRID) [PMID 35241646]; MMS19 (BioGRID) [PMID 35241646].
C9orf78 interacts with MOCS3 (BioGRID) [PMID 35241646]; MOGS (BioGRID) [PMID 35241646]; MON2 (BioGRID) [PMID 35241646]; MRPL28 (BioGRID) [PMID 35241646]; MRPL37 (BioGRID) [PMID 35241646]; MRPL44 (BioGRID) [PMID 35241646]; MRPS30 (BioGRID) [PMID 35241646]; MSH3 (BioGRID) [PMID 35241646]; MSH6 (BioGRID) [PMID 35241646]; MSI1 (BioGRID) [PMID 35241646]; MTA1 (BioGRID) [PMID 35241646]; MTA2 (BioGRID) [PMID 35241646]; MTA3 (BioGRID) [PMID 35241646]; MTDH (BioGRID) [PMID 35241646]; MTHFD1L (BioGRID) [PMID 35241646]; MTREX (BioGRID) [PMID 35241646]; MYC (BioGRID) [PMID 35013218]; MYCN (BioGRID) [PMID 35013218]; MYO1B (BioGRID) [PMID 35241646]; MYO1C (BioGRID) [PMID 35241646]; MYO6 (BioGRID) [PMID 35241646]; NAB2 (IntAct/BioGRID) [PMID 28514442]; NAMPT (BioGRID) [PMID 35241646]; NAPA (BioGRID) [PMID 35241646]; NBN (BioGRID) [PMID 35241646].
C9orf78 interacts with NCAPD2 (BioGRID) [PMID 35241646]; NCAPG (BioGRID) [PMID 35241646]; NCDN (BioGRID) [PMID 35241646, 35271311]; NCKAP1 (BioGRID) [PMID 35241646]; NCOR1 (BioGRID) [PMID 35241646]; NDC1 (BioGRID) [PMID 35241646]; NDUFA10 (BioGRID) [PMID 35241646]; NDUFA3 (BioGRID) [PMID 35271311]; NDUFA9 (BioGRID) [PMID 35241646]; NDUFS1 (BioGRID) [PMID 35241646]; NDUFS2 (BioGRID) [PMID 35241646]; NDUFS3 (BioGRID) [PMID 35241646]; NDUFS8 (BioGRID) [PMID 35241646]; NDUFV1 (BioGRID) [PMID 35241646]; NEDD8 (BioGRID) [PMID 35241646]; NELFB (BioGRID) [PMID 35241646]; NFS1 (BioGRID) [PMID 35241646]; NKAPD1 (IntAct/BioGRID) [PMID 28514442, 33961781]; NNT (BioGRID) [PMID 35241646]; NOL9 (BioGRID) [PMID 35241646]; NOMO2 (BioGRID) [PMID 35241646]; NPEPPS (BioGRID) [PMID 35241646]; NR2F2 (BioGRID) [PMID 35241646]; NRDC (BioGRID) [PMID 35241646]; NSDHL (BioGRID) [PMID 35241646].
C9orf78 interacts with NT5DC2 (BioGRID) [PMID 35241646]; NUBP2 (BioGRID) [PMID 22863883]; NUMA1 (BioGRID) [PMID 35241646]; NUP107 (BioGRID) [PMID 35241646]; NUP133 (BioGRID) [PMID 35241646]; NUP155 (BioGRID) [PMID 35241646]; NUP160 (BioGRID) [PMID 35241646]; NUP50 (BioGRID) [PMID 34079125, 35241646]; NUP54 (BioGRID) [PMID 35241646]; NUP62 (BioGRID) [PMID 35241646]; NUP85 (BioGRID) [PMID 35241646]; NUP88 (BioGRID) [PMID 35241646]; NUP93 (BioGRID) [PMID 35241646]; OCLN (BioGRID) [PMID 35241646]; OCRL (BioGRID) [PMID 26186194]; OPA1 (BioGRID) [PMID 35241646]; ORC3 (BioGRID) [PMID 35241646]; ORC5 (BioGRID) [PMID 35241646]; OSBPL8 (BioGRID) [PMID 35241646]; PAF1 (BioGRID) [PMID 35241646]; PANK4 (BioGRID) [PMID 35241646]; PARP1 (BioGRID) [PMID 34079125]; PBK (BioGRID) [PMID 35241646]; PCID2 (BioGRID) [PMID 35241646]; PCYOX1 (BioGRID) [PMID 35241646].
C9orf78 interacts with PCYOX1L (BioGRID) [PMID 35241646]; PCYT1A (BioGRID) [PMID 35241646]; PDE12 (BioGRID) [PMID 35241646]; PDHB (BioGRID) [PMID 35241646]; PDK1 (BioGRID) [PMID 35241646]; PDS5A (BioGRID) [PMID 35241646]; PDS5B (BioGRID) [PMID 35241646]; PDXDC1 (BioGRID) [PMID 35241646]; PELP1 (BioGRID) [PMID 35241646]; PFKM (BioGRID) [PMID 35241646]; PGM3 (BioGRID) [PMID 35241646]; PI4K2A (BioGRID) [PMID 35241646]; PICALM (BioGRID) [PMID 35241646]; PIGT (BioGRID) [PMID 35241646]; PIP5K1A (BioGRID) [PMID 35241646]; PKP2 (BioGRID) [PMID 35241646]; PLK1 (BioGRID) [PMID 35241646]; POLA2 (BioGRID) [PMID 35241646]; POLR1G (BioGRID) [PMID 34079125]; POLR2B (BioGRID) [PMID 35241646]; POLR3B (BioGRID) [PMID 35241646]; PON2 (BioGRID) [PMID 35241646]; PPIA (BioGRID) [PMID 35241646]; PPP1R10 (BioGRID) [PMID 35241646]; PPP1R12A (BioGRID) [PMID 35241646].
C9orf78 interacts with PPP2R1A (BioGRID) [PMID 35241646]; PPP2R5A (BioGRID) [PMID 35241646]; PPP2R5C (BioGRID) [PMID 35241646]; PPP2R5D (BioGRID) [PMID 35241646]; PPP2R5E (BioGRID) [PMID 35241646]; PPP4R3A (BioGRID) [PMID 35241646]; PPP6C (BioGRID) [PMID 35241646]; PPP6R3 (BioGRID) [PMID 35241646]; PQBP1 (BioGRID) [PMID 35241646]; PRDM10 (BioGRID) [PMID 35241646]; PRKAA1 (BioGRID) [PMID 35241646]; PRKAR2B (BioGRID) [PMID 35241646]; PRMT3 (BioGRID) [PMID 35241646]; PRPF6 (BioGRID) [PMID 35241646, 35271311]; PRPF8 (BioGRID) [PMID 26472760, 28515276, 35241646, 35271311]; PSMC1 (BioGRID) [PMID 35241646]; PSMC2 (BioGRID) [PMID 35241646]; PSMC4 (BioGRID) [PMID 35241646]; PSMD1 (BioGRID) [PMID 35241646]; PSMD13 (BioGRID) [PMID 35241646]; PSMD2 (BioGRID) [PMID 35241646]; PSMD3 (BioGRID) [PMID 35241646]; PTBP2 (BioGRID) [PMID 35241646]; PTBP3 (BioGRID) [PMID 35241646]; PTCD3 (BioGRID) [PMID 35241646].
C9orf78 interacts with PTPN9 (BioGRID) [PMID 35241646]; PUM1 (BioGRID) [PMID 35241646]; PWP2 (BioGRID) [PMID 35241646]; PYGB (BioGRID) [PMID 35241646]; RAB39A (BioGRID) [PMID 35241646]; RAB3GAP1 (BioGRID) [PMID 35241646]; RAB3GAP2 (BioGRID) [PMID 35241646]; RACGAP1 (BioGRID) [PMID 35241646]; RAD21 (BioGRID) [PMID 35241646]; RAD50 (BioGRID) [PMID 35241646]; RANBP3 (BioGRID) [PMID 35241646]; RANBP9 (BioGRID) [PMID 35241646]; RANGAP1 (BioGRID) [PMID 35241646]; RAVER1 (BioGRID) [PMID 35241646]; RBBP4 (BioGRID) [PMID 35241646]; RBBP5 (BioGRID) [PMID 35241646]; RBFOX2 (BioGRID) [PMID 35241646]; RBM26 (BioGRID) [PMID 35241646]; RBM42 (BioGRID) [PMID 35241646]; RCOR1 (BioGRID) [PMID 35241646]; REPS1 (BioGRID) [PMID 35241646]; RFC1 (BioGRID) [PMID 35241646]; RFC2 (BioGRID) [PMID 35241646]; RFC5 (BioGRID) [PMID 35241646]; RFX1 (BioGRID) [PMID 35241646].
C9orf78 interacts with RNF20 (BioGRID) [PMID 35241646]; RNPEP (BioGRID) [PMID 35241646]; RNU5A-1 (BioGRID) [PMID 35241646]; RPTOR (BioGRID) [PMID 35241646]; RTN4 (BioGRID) [PMID 35241646]; SAP130 (BioGRID) [PMID 35241646]; SARS1 (BioGRID) [PMID 26344197]; SCAF4 (BioGRID) [PMID 35241646]; SCARB2 (BioGRID) [PMID 35241646]; SCCPDH (BioGRID) [PMID 35241646]; SDAD1 (BioGRID) [PMID 35241646]; SDHA (BioGRID) [PMID 35241646]; SEC23IP (BioGRID) [PMID 35241646]; SEC31A (BioGRID) [PMID 35241646]; SEC62 (BioGRID) [PMID 35241646]; SEL1L (BioGRID) [PMID 35241646]; SENP3 (BioGRID) [PMID 35241646]; SEPTIN9 (BioGRID) [PMID 35241646]; SERF2 (BioGRID) [PMID 33961781]; SERPINB13 (IntAct/BioGRID) [PMID 28514442]; SETD7 (BioGRID) [PMID 35241646]; SFXN1 (BioGRID) [PMID 35241646]; SGPL1 (BioGRID) [PMID 35241646]; SHMT2 (BioGRID) [PMID 35241646]; SHTN1 (BioGRID) [PMID 35241646].
C9orf78 interacts with SIN3A (BioGRID) [PMID 35241646]; SKIC2 (BioGRID) [PMID 35241646]; SKIC3 (BioGRID) [PMID 35241646]; SLC25A11 (BioGRID) [PMID 35241646]; SLC25A13 (BioGRID) [PMID 35241646]; SLC25A3 (BioGRID) [PMID 35241646]; SLC25A6 (BioGRID) [PMID 35241646]; SLFN11 (BioGRID) [PMID 35241646]; SMARCA5 (BioGRID) [PMID 35241646]; SMARCC1 (BioGRID) [PMID 35241646]; SMC1A (BioGRID) [PMID 35241646]; SMC2 (BioGRID) [PMID 35241646]; SMC3 (BioGRID) [PMID 35241646]; SMC4 (BioGRID) [PMID 35241646]; SMURF1 (BioGRID) [PMID 20804422]; SNRNP200 (BioGRID) [PMID 26472760, 35241646, 35271311]; SNRNP40 (BioGRID) [PMID 35241646, 37689310]; SNTB2 (BioGRID) [PMID 35241646]; SNX2 (BioGRID) [PMID 35241646]; SNX9 (BioGRID) [PMID 35241646]; SORT1 (BioGRID) [PMID 35241646]; SPART (BioGRID) [PMID 35241646]; SPTLC2 (BioGRID) [PMID 35241646]; SQSTM1 (BioGRID) [PMID 35241646]; SRPRA (BioGRID) [PMID 35241646].
C9orf78 interacts with STAT3 (BioGRID) [PMID 35241646]; STAU2 (BioGRID) [PMID 35241646]; STRN4 (BioGRID) [PMID 35241646]; SUGP1 (BioGRID) [PMID 35241646]; SUMO1 (BioGRID) [PMID 35241646]; SUPT5H (BioGRID) [PMID 35241646]; SUPT6H (BioGRID) [PMID 35241646]; SUZ12 (BioGRID) [PMID 35241646]; SYMPK (BioGRID) [PMID 35241646]; SYNGR2 (BioGRID) [PMID 35241646]; SYPL1 (BioGRID) [PMID 35241646]; TAB1 (IntAct/BioGRID) [PMID 21900206]; TAF1 (BIND) [PMID 12808131]; TARS2 (BioGRID) [PMID 35241646]; TBC1D15 (BioGRID) [PMID 35241646]; TBCD (BioGRID) [PMID 35241646]; TBL1XR1 (BioGRID) [PMID 35241646]; TBL2 (BioGRID) [PMID 35241646]; TBL3 (BioGRID) [PMID 35241646]; TBRG4 (BioGRID) [PMID 35241646]; TCERG1 (BioGRID) [PMID 35241646]; TCF25 (BioGRID) [PMID 35241646]; TELO2 (BioGRID) [PMID 35241646]; TERF2IP (IntAct/BioGRID) [PMID 21044950, 34079125]; TEX10 (BioGRID) [PMID 35241646].
C9orf78 interacts with THAP11 (BioGRID) [PMID 35241646]; THOC5 (BioGRID) [PMID 35241646]; TIMELESS (BioGRID) [PMID 35241646]; TIMM44 (BioGRID) [PMID 35241646]; TIMM50 (BioGRID) [PMID 35241646]; TMEM214 (BioGRID) [PMID 35241646]; TMPO (BioGRID) [PMID 35241646]; TMX3 (BioGRID) [PMID 35241646]; TMX4 (BioGRID) [PMID 35241646]; TNIP2 (BioGRID) [PMID 27609421]; TNNC2 (BioGRID) [PMID 33961781]; TNPO1 (BioGRID) [PMID 35241646]; TNPO2 (BioGRID) [PMID 35241646]; TNPO3 (BioGRID) [PMID 35241646]; TOMM40 (BioGRID) [PMID 35241646]; TOP2A (BioGRID) [PMID 35241646]; TOR1AIP1 (BioGRID) [PMID 35241646]; TP53 (BioGRID) [PMID 35241646]; TPX2 (BioGRID) [PMID 35241646]; TRAP1 (BioGRID) [PMID 35241646]; TRIM25 (BioGRID) [PMID 26344197]; TRIM32 (BioGRID) [PMID 35241646]; TRIM33 (BioGRID) [PMID 35241646]; TRMT10C (BioGRID) [PMID 35241646]; TRMT2A (BioGRID) [PMID 35241646].
C9orf78 interacts with TSG101 (BioGRID) [PMID 35241646]; TSNAX (BioGRID) [PMID 35241646]; TSPYL1 (BioGRID) [PMID 35241646]; TUBA1C (BioGRID) [PMID 35241646]; TUBB3 (BioGRID) [PMID 35241646]; TUBB6 (BioGRID) [PMID 35241646]; TUBGCP2 (BioGRID) [PMID 35241646]; TUBGCP3 (BioGRID) [PMID 35241646]; TUBGCP4 (BioGRID) [PMID 35241646]; TUFM (BioGRID) [PMID 35241646]; UBA2 (BioGRID) [PMID 35241646]; UBAP2 (BioGRID) [PMID 35241646]; UBAP2L (BioGRID) [PMID 35241646]; UBE2R2 (BioGRID) [PMID 22863883]; UBE4A (BioGRID) [PMID 35241646]; UBR7 (BioGRID) [PMID 22863883]; UBXN4 (BioGRID) [PMID 35241646]; UCK2 (BioGRID) [PMID 35241646]; UGGT1 (BioGRID) [PMID 35241646]; UQCRC1 (BioGRID) [PMID 35241646]; UQCRC2 (BioGRID) [PMID 35241646]; USO1 (BioGRID) [PMID 35241646]; USP11 (BioGRID) [PMID 35241646]; USP39 (BioGRID) [PMID 35271311]; UTP18 (BioGRID) [PMID 35241646].
C9orf78 interacts with UTP4 (BioGRID) [PMID 35241646]; VARS1 (BioGRID) [PMID 35241646]; VPS16 (BioGRID) [PMID 35241646]; VPS33B (BioGRID) [PMID 35241646]; VPS35 (BioGRID) [PMID 35241646]; VPS50 (BioGRID) [PMID 35241646]; VPS51 (BioGRID) [PMID 35241646]; VPS52 (BioGRID) [PMID 35241646]; VWA8 (BioGRID) [PMID 35241646]; WAPL (BioGRID) [PMID 35241646]; WASF2 (BioGRID) [PMID 35241646]; WASHC2C (BioGRID) [PMID 35241646]; WDR1 (BioGRID) [PMID 35241646]; WDR11 (BioGRID) [PMID 35241646]; WDR3 (BioGRID) [PMID 35241646]; WDR36 (BioGRID) [PMID 35241646]; WDR41 (BioGRID) [PMID 35241646]; WDR6 (BioGRID) [PMID 35241646]; WDR75 (BioGRID) [PMID 35241646]; WRNIP1 (BioGRID) [PMID 35241646]; XAB2 (BioGRID) [PMID 35241646]; XPO1 (BioGRID) [PMID 35241646]; XPO5 (BioGRID) [PMID 35241646]; XPOT (BioGRID) [PMID 35241646]; YKT6 (BioGRID) [PMID 35241646].
C9orf78 interacts with ZC3H11A (BioGRID) [PMID 33961781]; ZMYM2 (BioGRID) [PMID 35241646]; ZMYND8 (BioGRID) [PMID 35241646]; ZNF512 (BioGRID) [PMID 35241646]; ZNHIT2 (BioGRID) [PMID 35271311]; ZRANB1 (BioGRID) [PMID 35944360].